Organism: Homo sapiens
Source: ChEA3 tissue library, adipose
Content: genes co-expressed with the factor in samples of this tissue

Co-expressed genes (300):
TMC2, SOS2, ATF7IP, ZNF507, ZBTB37, CNTRL, CHD7, RBMS3, DDHD1, BAZ2B, BLTP1, ZNF721, RP11-226E21.4, CRYBG3, TLR4, RBMS2, USP34, DMD, CSPG4P12, RAD51D, STK3, DIAPH2, BMPR2, KMT2C, ZNF704,
UTRN, NFX1, CRTC3, GCNT2, MYCBP2, FRYL, CEP68, ZXDC, FER, ZNF585A, SIK2, NR2C2, SMG1, ABCA10, RALGPS1, RALGAPA2, HERC1, CREBRF, ANKRD44, CCSER1, INO80D, B4GALNT2, DISC1, NFIB, SYNE2,
RIF1, PARP11, TNS1, EPS15, SCAF11, LYST, BCL2, PZP, TIGD1, CAPS2, NBPF12, UIMC1, LARP4B, KANSL1L, ANO2, LRIG2, VPS13C, CFLAR, SANBR, ZNF471, PCDH19, CRLF3, HELZ, HIPK3, SOX5,
PDS5B, RBSN, AHNAK, LPP, DDX3P1, ADGB, MDM4, PCF11, PHF3, SPTBN1, CLASP2, PREX2, WNK1, FMO5, ZEB2, DOCK4, BICRAL, KALRN, CELF2, CAPN7, SLC35D4, PHLDB2, CHD9, ZNF292, BRAF,
THSD7A, TRAPPC3L, N4BP2L2, EBF1, ASH1L, STARD9, CNOT6L, USP9X, MPV17L, VPS13D, KIF13A, PPP1R12B, ZNF521, CARINH, SEMA6A, NFAT5, NFIA, APOL6, NSD3, ZNF438, TASOR, FCRL5, TCF4, MKLN1, TNRC6A,
ZNF280D, PTPRB, ARID1B, SPDYE6, UBR5, KIF1B, ADAM32, SH3D19, SYNE3, CLK3, NOTCH2NLA, CFAP69, PHC3, SHPRH, SMARCA2, LHFPL5, SNRPGP4, EXOC6B, MAST4, MKRN5P, ERVW-1, NEDD4L, USP15, ELK4, PDZD2,
KAT6A, FBXO15, ABCA6, PTPRS, GAB1, USF3, ATP9A, NPIPB4, SERBP1P6, RSF1, ZNF429, CYP46A1, PM20D2, DNM3, ITSN2, AC004980.7, XRN1, ZBTB10, RP11-15J10.8, SUPT16HP1, GCSAML, SZT2, PCM1, RNF180, RORA,
ZNF264, VPS54, CTD-2554C21.2, RPS27P16, ABCA9, MED23, KANSL1, SYT2, MACF1, MAK, CEP295, HOXA3, ARID2, ELF2, RP11-749H20.3, ZNF432, EIF4EBP2, CEACAMP5, RC3H1, MAGI1, BRWD1, ARHGAP31, DLG1, MON2, PLEKHM1P1,
PGBD2, SON, MED13L, ASB4, NIPBL, ZNF621, COBLL1, AFF1, TEX35, FGD4, HECTD4, EFCAB13, SP1, GPR155, PLCL2, BX004987.1, DDI2, NBPF19, AKAP11, ALPK1, AP000769.1, TECRL, SAMD8, LOC100421166, ZNF551,
ANKRD12, SCHIP1, SECISBP2, PBRM1, PSG3, WFDC11, AL354822.1, ZFC3H1, PLEKHA5, IGFL4, DUSP16, TLN2, SPATA6L, SMG1P3, RP11-536C10.3, AC005477.1, DENND11, AGO3, WWP1, SHOC1, MRTFB, PCDHB13, KDM7A, FBXO11, AKAP9,
PSG8, FGF13, SMAD2, ZNF14, ARFGEF3, SCAPER, ZNF676, EGFEM1P, ESR2, SHE, ICE2, ZC3H6, MAP3K1, AHI1, ATAD2B, NRIP1, CCDC169, CDC73, PALM2AKAP2, SLC2A3P2, RP11-386I23.1, SNRK, PCNX1, ABCA8, SERPINA10,
ZNF8, BRD10, DOCK1, GALR1, PHLPP2, CACHD1, SLFN12L, CTSV, MCC, RABGAP1L, SPATA31G1, ALMS1, NLRP12, POTEC, PBX1, RP11-183E9.2, MAML2, SORBS1, AC024560.3, EGFR, PLXNA4, POU2F1, PLCB1, THSD7B, RP11-646I6.3

Transcription factor: NR3C2 (nuclear receptor subfamily 3 group C member 2)
